Organism: Homo sapiens
Source: Harmonizome dataset Reactome Pathways 2014
Set type: pathway

Genes (84):
DNAJC3, FAU, GRSF1, RPL10, RPL10A, RPL11, RPL12, RPL13, RPL13A, RPL14, RPL15, RPL17, RPL18, RPL18A, RPL19, RPL21, RPL22, RPL23, RPL23A, RPL24, RPL26, RPL26L1, RPL27, RPL27A, RPL28,
RPL29, RPL3, RPL30, RPL31, RPL32, RPL34, RPL35, RPL35A, RPL36, RPL36A, RPL37, RPL37A, RPL38, RPL39, RPL3L, RPL4, RPL41, RPL5, RPL6, RPL7, RPL7A, RPL8, RPL9, RPLP0, RPLP1,
RPLP2, RPS10, RPS11, RPS12, RPS13, RPS14, RPS15, RPS15A, RPS16, RPS17, RPS18, RPS19, RPS2, RPS20, RPS21, RPS23, RPS24, RPS25, RPS26, RPS27, RPS27A, RPS28, RPS29, RPS3, RPS3A,
RPS4X, RPS4Y1, RPS5, RPS6, RPS7, RPS8, RPS9, RPSA, UBA52

Gene list: Viral mRNA Translation
Link: http://www.reactome.org/PathwayBrowser/#/R-HSA-192823
